GO term: L-proline transmembrane transporter activity
Species: Pseudomonas aeruginosa PAO1
Database: Gene Ontology annotations
Description: Enables the transfer of L-proline from one side of a membrane to the other. L-proline is pyrrolidine-2-carboxylic acid.
Identifier: GO:0015193
Parent terms: is a neutral L-amino acid transmembrane transporter activity; is a L-amino acid transmembrane transporter activity
Aspect: molecular function
Evidence codes: IBA biological aspect of ancestor; IMP mutant phenotype

Genes annotated directly (1):
- putP (sodium/proline symporter PutP): enables, IMP PMID:12270821; IBA
